GO term: G protein-coupled glutamate receptor binding
Species: Drosophila melanogaster
Database: Gene Ontology annotations
Description: Binding to a G protein-coupled glutamate receptor (a metabotropic glutamate receptor).
Identifier: GO:0035256
Synonyms: G-protein coupled glutamate receptor binding; metabotropic glutamate receptor binding
Parent terms: is a G protein-coupled receptor binding; is a glutamate receptor binding
Aspect: molecular function
Evidence codes: IBA biological aspect of ancestor; IEA electronic annotation

Genes annotated directly (1):
- homer (homer): enables, IEA; IBA
